Differentiating neuroblastoma
Homo sapiens, Harmonizome dataset DISEASES Text-mining Gene-Disease Association Evidence Scores 2025

Set type: disease
Association: gene-disease associations from automated text-mining of biomedical literature
Measurement: association by text-mining

Genes (52):
- MYCN (MYCN proto-oncogene, bHLH transcription factor)
- TMEM130 (transmembrane protein 130)
- BEND3 (BEN domain containing 3)
- ENO2 (enolase 2)
- COIL (coilin)
- PHOX2B (paired like homeobox 2B)
- PALM (paralemmin)
- TDRD7 (tudor domain containing 7)
- MAP1B (microtubule associated protein 1B)
- ELP1 (elongator acetyltransferase complex subunit 1)
- SYP (synaptophysin)
- ASCL1 (achaete-scute family bHLH transcription factor 1)
- LRRN1 (leucine rich repeat neuronal 1)
- PJA2 (praja ring finger ubiquitin ligase 2)
- LRCH4 (leucine rich repeats and calponin homology domain containing 4)
- RNPEP (arginyl aminopeptidase)
- NEFH (neurofilament heavy chain)
- NGF (nerve growth factor)
- NRDC (nardilysin convertase)
- HOXC4 (homeobox C4)
- CELF1 (CUGBP Elav-like family member 1)
- MAP3K10 (mitogen-activated protein kinase kinase kinase 10)
- CACYBP (calcyclin binding protein)
- PTK2B (protein tyrosine kinase 2 beta)
- MARCKSL1 (MARCKS like 1)
- HSD17B12 (hydroxysteroid 17-beta dehydrogenase 12)
- USP36 (ubiquitin specific peptidase 36)
- NCAM1 (neural cell adhesion molecule 1)
- GAP43 (growth associated protein 43)
- TRIM16 (tripartite motif containing 16)
- NTRK2 (neurotrophic receptor tyrosine kinase 2)
- AGO4 (argonaute RISC component 4)
- SEPTIN3 (septin 3)
- ACTG1 (actin gamma 1)
- BEND6 (BEN domain containing 6)
- POU4F2 (POU class 4 homeobox 2)
- EWSR1 (EWS RNA binding protein 1)
- CD99L2 (CD99 molecule like 2)
- ALK (ALK receptor tyrosine kinase)
- UBE4B (ubiquitination factor E4B)
- FAM114A1 (family with sequence similarity 114 member A1)
- TMEM14B (transmembrane protein 14B)
- NUMBL (NUMB like endocytic adaptor protein)
- CNTN1 (contactin 1)
- TUBB (tubulin beta class I)
- SSX1 (SSX family member 1)
- MAP2 (microtubule associated protein 2)
- BASP1 (brain abundant membrane attached signal protein 1)
- BDNF (brain derived neurotrophic factor)
- TUBB3 (tubulin beta 3 class III)
- CD99 (CD99 molecule (Xg blood group))
- PNPLA6 (patatin like domain 6, lysophospholipase)
